Relations of Saccharomyces cerevisiae COX18 in curated interaction databases, through Pathway Commons

COX18 interacts with CCR4 (BioGRID) [PMID 29158339]; COX20 (BioGRID) [PMID 22095077, 27550809]; IMD1 (IntAct) [PMID 16554755]; IMD2 (IntAct) [PMID 16554755]; IMD3 (IntAct) [PMID 16554755]; IMD4 (IntAct/BioGRID) [PMID 16554755]; NAB2 (BioGRID) [PMID 19840948]; NUS1 (IntAct) [PMID 11283351].